Organism: Homo sapiens
Source: DGIdb

Targets (6):
- NR1I3 (nuclear receptor subfamily 1 group I member 3): inhibitor; GuideToPharmacology, TTD
- CYP2D6 (cytochrome P450 family 2 subfamily D member 6 (gene/pseudogene)): DTC, FDA, PharmGKB
- HRH1 (histamine receptor H1): TEND, TdgClinicalTrial
- CYP2C9 (cytochrome P450 family 2 subfamily C member 9): DTC
- CYP1A2 (cytochrome P450 family 1 subfamily A member 2): DTC
- HPN (hepsin): TTD

Compound: MECLIZINE
